Organism: Homo sapiens
Source: DisGeNET, all sources
Class: Neoplastic Process

Score 0.3 or more (5):
NF1, CDKN2A, EED, SUZ12, FOXR2

Score 0.1 to 0.3 (1):
- TP53 (tumor protein p53)

Score below 0.1, mostly text-mined (25):
- KIT (KIT proto-oncogene, receptor tyrosine kinase)
- NF2 (NF2, moesin-ezrin-radixin like (MERLIN) tumor suppressor)
- S100A1 (S100 calcium binding protein A1)
- S100B (S100 calcium binding protein B)
- SOX10 (SRY-box transcription factor 10)
- ACHE (acetylcholinesterase (Yt blood group))
- CDKN2B (cyclin dependent kinase inhibitor 2B)
- COX8A (cytochrome c oxidase subunit 8A)
- EGFR (epidermal growth factor receptor)
- ERBB2 (erb-b2 receptor tyrosine kinase 2)
- EWSR1 (EWS RNA binding protein 1)
- IGF1R (insulin like growth factor 1 receptor)
- MDM2 (MDM2 proto-oncogene)
- MMP13 (matrix metallopeptidase 13)
- NFATC2 (nuclear factor of activated T cells 2)
- PDGFRA (platelet derived growth factor receptor alpha)
- SERPINF1 (serpin family F member 1)
- PTEN (phosphatase and tensin homolog)
- SMARCA4 (SWI/SNF related BAF chromatin remodeling complex subunit ATPase 4)
- TOP1 (DNA topoisomerase I)
- CXCR6 (C-X-C motif chemokine receptor 6)
- NES (nestin)
- CIC (capicua transcriptional repressor)
- BCOR (BCL6 corepressor)
- UHMK1 (U2AF homology motif kinase 1)

Disease: Nerve Sheath Tumors
UMLS: C0206727
